Organism: Drosophila melanogaster
Source: FlyEnrichr library GO Biological Process 2018
Set type: genes annotated to a Gene Ontology biological process

Genes (27):
fru, ab, Sos, alpha-Spec, fra, Trim9, tutl, Abl, Sema1a, PlexA, sli, Rac1, beat-Ia, robo1, beta-Spec, drl, Nedd4, RhoGAP93B, Galphaq, Gyc76C, lola, Sac1, dsx, comm, kra,
shot, eIF2beta

Gene list: axon choice point recognition (GO:0016198)
